# Ameloblastoma

Organism: Homo sapiens
Source: Harmonizome dataset DisGeNET Gene-Disease Associations
Set type: disease
Association: gene-disease associations curated from genetic association studies
Measurement: genetic association by data aggregation from genome-wide association and other genetic association studies

A cell type benign neoplasm that has_material_basis_in odontogenic epithelium. (Human Disease Ontology, DOID_0050894)

Genes (164):
ACTB AKT1 AMBN AMELX AMELY APC ARHGAP24 ARHGEF2 ARMH1 AXIN1 AXIN2 BAMBI BCL2 BCL2L11 BGN BMP2 BMP4 BRAF CADM1 CALB2 CASP8 CCN2 CCND1 CD34 CD44
CD68 CDH18 CDK2AP2 CDK4 CDKN2A CKAP4 CTNNB1 CXCL8 DAG1 DDR1 DDR2 EBNA1BP2 EGFR ENAM EPHB4 ERBB2 ERBB3 ERBB4 EWSR1 EZR FGF10 FGF2 FGF3 FGF7 FGFR1
FGFR2 FLI1 FOS GGT1 GGTLC3 GLI1 GNAS GPC1 GPC3 HGF HIF1A HPSE HRAS HSPG2 IBSP IL1A IL6 IL9 ING1 ING2 ING5 ISL1 ITGA2 ITGA3 ITGA5
ITGB1 JAG1 JAG2 KMT2D KRAS KRT14 KRT19 LAMTOR2 LANCL1 MAP2K7 MAPK1 MAPK3 MARCHF10 MDM2 MIB1 MKI67 MLH1 MMP1 MMP14 MMP2 MMP9 MOGS MSC MSH2 MT-CO2
MTOR MYC NOTCH1 NOTCH2 NOTCH3 NOTCH4 NR0B1 PCNA PDGFA PDGFRA PDPN PI3 POSTN POU5F1 PSMD7 PTCH1 PTGS2 PTHLH QPCT RABEPK RAF1 RBM10 RECK RPE65 RPP14
RPS6KB1 RPSA S100A9 SACK1H SDC1 SDC2 SF3B6 SHH SMO SOX2 SPARC SS18 SSX2 SSX2B STAT3 SUB1 SUFU SYT1 TGFB2 TIMP2 TNC TNF TNFRSF10A TNFRSF11A TNFRSF11B
TNFRSF1A TNFRSF25 TNFSF10 TNFSF11 TP53 TP63 TP73 TUFT1 UVRAG VEGFA VIM WNT1 XRCC1 ZEB1

Link: https://www.disgenet.org/browser/0/1/0/C0002448
